# Thap1 (THAP domain containing, apoptosis associated protein 1)

Organism: Mus musculus
Source: DoRothEA
Confidence scale: A (highest, curated) to E (lowest, predicted from motifs or co-expression)

Confidence C, positive mode of regulation (54):
Acap3 Arhgdia Bcor Col18a1 Coro2a Csnk1d Cyfip1 Dock6 Eps8l2 Faap100 Fam20b Fam78a Fgfr3 Fgfrl1 Fndc10 Gak Gale Gnb1 Gpt2 Gramd1a Hdac11 Hook2 Hsp90aa1 Ier2 Iqsec1
Ltbp3 Lysmd2 Mast3 Metrnl Mtcl1 Myo1c Ncor2 Nkd2 Pidd1 Piezo1 Plec Ppm1f Ppp6r1 Rasgef1a Rreb1 Rxra Sgms1 Ski Srcin1 Stip1 Sympk Tcf25 Tle5 Trabd Ubtf
Unkl Usf2 Ywhaz Zfp276
